Regulatory ncRNA-mediated Heterochromatin Formation (GO:0031048)
Homo sapiens, Enrichr library GO Biological Process 2026

Set type: genes annotated to a Gene Ontology biological process
Resource: http://www.geneontology.org/

Genes (9):
SPEN, HNRNPU, HNRNPK, ARB2A, NRDE2, DNMT3A, TDRD3, ZNFX1, EZH2
